Organism: Homo sapiens
Source: miEAA, NPInter mature

microRNAs (3):
- hsa-miR-19b-1-5p
- hsa-miR-138-2-3p
- hsa-miR-491-3p

microRNA set: NONHSAG024015
